# phospholipid metabolic process

Organism: Homo sapiens
Source: miEAA, miRPathDB GO Biological process mature

microRNAs (14):
hsa-miR-101-3p, hsa-miR-126-3p, hsa-miR-130a-3p, hsa-miR-135a-5p, hsa-miR-152-3p, hsa-miR-199a-5p, hsa-miR-19a-3p, hsa-miR-19b-3p, hsa-miR-203a-3p, hsa-miR-21-5p, hsa-miR-29b-3p, hsa-miR-425-3p, hsa-miR-451a, hsa-miR-4800-3p
